Organism: Homo sapiens
Source: Enrichr library TargetScan microRNA 2017
Set type: predicted targets of a microRNA
Resource: http://www.targetscan.org/

Genes (1378):
FYCO1, BAIAP2L1, OTUD6B, RARG, TMEM127, KCTD12, ERBB4, GRM6, CYFIP2, CYBB, MOB1B, SLC25A4, ORAI3, TMTC1, CTNS, SF3B3, SLC37A1, NUCKS1, NRIP2, SLC39A7, ZNF716, A1CF, ZMAT3, PLA2G4D, MTX3,
OPN1MW, RNF19A, NCOA7, LYPD6, ITIH5, IRGQ, ACTR1A, LGALSL, PSME3, RNF26, MGRN1, DIRAS2, NXPH1, ACLY, GPR55, TMEM185B, RETREG3, SYNGR1, CDON, VANGL1, ZSCAN5B, PDLIM2, USP15, SYPL2, BBS5,
SP1, PANX2, ECE2, KCTD18, IL6ST, KCTD9, TGFA, SPIN3, UQCRB, MAP4, WWP2, TMEM140, MOCS1, SALL1, PPME1, TTC19, C19orf12, CBR1, LRRC58, TBC1D10A, KCNG4, HOXB4, BSPRY, FUT4, LBX2,
PDCD6IP, MVK, DAAM2, SLC39A9, SAMD12, NR2C2, CYP7A1, MRPL19, DENND1B, ARL13B, GRIA1, PTK7, KRT8, AQP2, SLC5A11, TRAF3, SECTM1, TMEM245, GRAP, TP73, DNAJC21, RIC3, DENND5B, NSD2, PGM2L1,
LTB4R, ARHGAP27, GLT1D1, C1orf52, TOP1, RPS25, CRP, XPO5, CUX1, SLC22A23, RPAIN, SIRPA, ZNRF3, WSCD2, ADGRF2P, FMOD, SCD, YBEY, IDE, LPGAT1, SRSF10, RHOF, SLC35E4, SEL1L3, PKN3,
PTPRB, H2AC15, EIF5AL1, FUT2, NEDD4L, SERINC5, ANKRD13C, GNS, CCDC149, PITX1, GARIN6, TYRO3, SATB2, HACD3, AMACR, SYS1, ZP4, ZNF445, NAV3, SEZ6, TMPRSS2, KRTAP17-1, STXBP1, PRMT2, PRKX,
KCNS1, POU2F2, ONECUT2, OCIAD1, CPSF7, EEF1A2, POR, SSH1, NR1H2, FOXJ1, RRN3, ALG13, ZNF81, TET3, ERF, CDK13, ZCCHC14, BAGE3, SEC14L2, NCS1, KRT80, POP4, SLC5A12, PTPRT, CNOT6,
MXD4, MAGEB16, CBFA2T3, SFRP1, DCLK1, ZNF880, XIAP, TTPA, BTNL3, VWA8, MAML1, IL17RD, NWD2, STX17, CHD9, TBC1D22A, ELMOD3, ST6GAL2, PAFAH1B2, TM4SF18, SH2D2A, GSG1L, MCF2L, NKX2-2, EHMT1,
PPP1R9A, HPSE2, ANKRD6, CMTR1, HGSNAT, NATD1, CRTC1, KIAA1549, H2AB1, HEMK2, TCF20, GPR143, TMPO, TRIM66, CNKSR3, KLF11, RIBC1, RIMS2, KCNK15, NACC2, PLEKHG4, TANGO2, SLC60A2, XYLT1, LRRN4,
HS6ST1, MYH7B, XKR7, CA12, GPER1, TRPA1, DND1, ABAT, GM2A, NR2F6, DIP2C, TYW5, NME3, C10orf90, LPAR4, CD28, EPB41L1, ADAT2, CHRNB2, DNAAF11, LAIR1, LRCH2, PTAR1, TFCP2L1, RPS6KA6,
STARD7, DZIP1L, MAL, ARHGAP44, FSTL5, GABRA1, N4BP2, MDGA1, RALGAPA1, PPP1R12B, C8orf33, AP2M1, FLRT2, WDR37, AGO4, KLK3, TRPS1, ALDOB, WNT4, PLEKHA2, FKBP10, PLOD1, ZNF543, DNAJB5, RGS2,
FOXRED2, ARHGAP36, KLHL6, RND1, EFR3B, TRIB1, ZNF549, TOR4A, SLC6A17, HARS1, CLEC18A, RNF182, MISP, FAIM2, SPATA13, CDCA8, H2AB3, MACIR, RALGAPB, RGS6, ADIPOQ, WNT3A, IKBKE, MAP2K7, CERS6,
FMN1, LAMP5, HABP4, CSMD1, POT1, FAM216B, RPL27A, HECTD4, NPTX2, LINC02693, PAX6, TMPRSS5, LRRC46, CD99L2, COX15, HPD, DNHD1, SH3TC2, ABCD2, ETV4, GPR173, HEMGN, MXD1, NEK4, AMOTL1,
VSIG10, HS2ST1, ZFP41, PNMA3, MRPL17, CHRNB3, CBX2, MYOM3, COLGALT1, HDAC9, NDUFV3, CUZD1, ZER1, DDN, WDR81, THRB, TMEM150C, BRF1, CSNK1G1, TMCC3, CD47, SOCS4, TOR2A, GREM1, KDELR1,
TNS1, EIF4EBP2, IL1A, MAFG, PHF20, IGFBP5, MUC15, SOX6, IGF2BP1, IFNA13, HDAC11, FBXL18, RABL3, NT5C2, SHB, TPRN, TLR4, NFATC4, MRPS10, AKIRIN1, COX19, XKR5, CDK6, DCAF17, SLC7A6,
ARIH2, EIF2S1, CEMIP, SPOPL, FBXO41, ZHX3, CNN1, ACSS1, LAMTOR5, MXD3, SLC5A10, TOM1L2, FOXD1, ZFP36L2, SLC30A3, SYTL4, MARCHF5, LCOR, WDR5B, TTC9, CD83, MCHR2, MICAL3, THOC1, TOP3A,
INKA2, FRMPD4, WNK1, KLF15, MIMS2, ECE1, PADI2, FAM53B, CACNA1I, BAIAP2, UIMC1, RUFY2, EPG5, BCL9L, MCTP2, IGF1R, NSD1, SERPINB5, DNAJC16, COASY, DDAH1, LFNG, INSR, TUB, KNCN,
FTO, TSC1, GABRB3, AK2, TFEC, RNF169, RBM14-RBM4, FDX1, TRIB3, TFEB, CPLX4, AKT2, CALHM1, B4GALT1, CCDC144A, LYSMD3, PHETA2, MEA1, SOX12, DBT, THAP3, RNF103, DSC1, TTN, H3C1,
APOL6, TMEM63A, SACM1L, PLEKHH1, C14orf93, VAPA, SNX20, ASCC3, PRRC2B, ZEB2, MAGEA5P, ZNF236, ZNF662, STK17B, ATAD3A, OTUD4, VIRMA, EFNB2, FREM2, FAM180A, OR51E1, CDH13, HNF4A, SLC24A4, ITGB1BP1,
VOPP1, S100Z, HSPA12A, IFI44L, KIF4A, MAB21L1, GDF5, SRGAP2, MPP2, ELAPOR1, UBR3, PERP, CCDC50, FUT3, GALNT4, RAB43, GBP6, SEMA5A, DYRK2, SNX9, IHO1, GATA2, ATP6V0D2, NCDN, RBMS2,
APPL1, SPZ1, ZBED1, GOLGA7B, CENPB, NRCAM, ASPH, GPR15LG, CLCN4, HVCN1, GK5, EMP1, SIRPB2, FAXDC2, ZBTB39, KLF13, FLYWCH1, SNRNP25, RUNX1, TMEM151B, ADAMTS1, KIAA0040, OTULIN, USF3, MRPL43,
TOMM70, CLEC18C, CLEC4A, GLYCTK, SELPLG, SMC2, ATCAY, SMARCE1, SMAD9, ADAMTS2, CPD, ZSCAN23, LINC03040, CCDC86, APBA1, ARNT2, POLR2D, SIRAL2, CNOT7, TSKU, TBL1XR1, ST8SIA5, ATP2A2, CD44, MOSMO,
SIRPD, SHISA7, AIDA, FYTTD1, NUDT15, MARCHF10, ZFYVE27, DCX, RBM19, RAX2, ATP1B4, NPAP1, TCOF1, ZBTB44, TCF4, ZNF737, FADS1, TFIP11, LMX1B, PTGFRN, BAGE5, ANXA3, ZNF655, TRIM48, HTR4,
MRTFB, TMEM248, FOXO1, SH3KBP1, TRAPPC4, SETDB2, FAM170B, TRIOBP, REST, IPCEF1, PCLO, ZSCAN32, ETF1, STAC2, SPON1, XPO4, SLC12A7, GPR171, MEGF8, CIITA, GTF2F1, CARINH, TMPRSS11BNL, TADA2B, EPO,
LYRM1, KDELR2, KAZN, ZNF714, RPS27L, SOHLH1, CLMN, NRM, ZC3H12D, TMPPE, MBD6, FBXL20, VGLL3, PPP1R8, PURA, SMIM15, DHCR7, PXYLP1, JDP2, SLC6A19, CLEC18B, HSH2D, FADS2, TEX261, ZNF211,
TMEM37, CSTF3, RGS3, MEN1, ZNF704, STXBP5L, PNMA2, PGAP1, NUCB1, ABI2, SLC26A11, PLXNA2, DIPK2B, TMEM232, ULBP1, ZNF407, ENAH, HPN, TPD52, HIPK2, OAS3, RFC5, SAPCD2, SOX8, SPTB,
ABLIM3, PHACTR2, NKD1, HOXD13, PGGHG, ADH1B, TMEM138, AXL, SGCA, KCNA1, HLA-DOA, CFAP126, PLEKHG4B, MARVELD1, CADM4, FAM169BP, SLC44A2, ADD2, ACOT13, CA5A, SOX1, KCNN3, TIMM44, TGFB2, SPSB4,
KIF1B, CMTM4, DBH, ENPP1, MKLN1, ESRP2, RNF180, NUDT3, CCDC40, AGMO, TYRP1, ABCB8, BAGE4, MASP1, ZNHIT6, FOXK1, CCSAP, KCNA6, RALGPS1, MAST4, OPRK1, RAD50, DSCR4, DFFA, CRB1,
PNKD, NAP1L1, AMIGO2, FAHD1, GOLGA3, KCTD10, C9, IL22RA1, HEMK1, ZNF2, KLB, UQCR10, PRR29, CCDC141, ATP11A, EXOC6, GIPC3, DHX33, CDC73, TIMP2, FSTL4, SETBP1, TACSTD2, DCAF10, SERTAD2,
GCC1, STRN, CYS1, SESTD1, TMF1, LCE1C, TMEM200B, IRS2, SLC25A19, SCN4A, DUSP5, RGS5, CDS2, FASTKD2, SBF1, DGAT2L6, TLK1, NPTX1, ALDH7A1, RBM4, JRK, HCN1, TFDP2, PLCXD3, SLC17A8,
MAPK1, GASK1B, CRIP3, PPP2R2A, CD5, TMEM170B, POFUT4, TRAPPC13, GNG12, FKBP4, GAS1, SYNJ2, PIGM, FAXC, CNDP2, PFKFB2, CLCN5, PDCD2, DLGAP2, ADAM11, SLC1A2, CCDC148, HIVEP2, SLC35F6, GRHL2,
TGIF2, HOXA7, EPHA8, GPR146, CLTC, MRPL30, MMS22L, RHOJ, PARVB, MPRIP, DNAJC11, GPX3, FOXA1, GPBP1, WASF2, CTNNB1, STK38L, PUS7L, RFC3, IL7, TMEM229B, SLC6A3, GOSR2, KIF6, VSTM4,
GNB5, PMP2, QPCTL, LRRC27, MEIS1, SLC38A2, AFF2, CERS4, TAF8, PAK1, TMEM181, EHD1, C2orf68, CALML4, FHDC1, CRLS1, BMPR2, SERPINA4, SLC31A1, GPR26, ZFP30, CASKIN1, PANK3, TMEM132E, IFT22,
STEAP3, RNF170, NDUFC2-KCTD14, CILK1, ESYT1, KIAA1143, KLHL3, GATD1, PDLIM5, SNX27, TECPR2, RNF103-CHMP3, LRP3, SPATC1, ATP2B3, SLC12A5, FNTB, AGFG1, SGPL1, SLC35E1, CBLB, ZNF365, ALG12, MTRF1L, COG5,
CYREN, KRTAP2-2, CHURC1-FNTB, FAF2, MSC, DCAF5, LY6D, PLEKHO2, UBE2W, CAMK2G, MAP1B, NDST1, ASPHD2, ZSCAN29, CANX, PLAGL2, BLTP3A, PDXK, PTGS1, TMEM179, TGM2, RPS10-NUDT3, SGSM3, SRL, RAB11FIP1,
ANGEL1, PPFIA4, RET, RTN4RL1, C11orf58, NIBAN1, MAGI2, MFAP3L, SIK1, CELSR1, PADI3, TMEM120B, LONRF2, ALG9, RCC2, TBX2, SHISA6, CDX2, FIG4, HOXC8, SNX22, KDM4A, FOXI1, PLXNA4, KCNJ12,
OLIG3, CNTN2, PPP1R16B, DYRK1A, MED22, KATNAL1, S100A1, FAM13A, IFIT2, ATP5MF-PTCD1, CTPS2, TUSC1, ARHGEF39, KCNIP3, SLC46A3, RMND5A, ZNF84, CHD6, BMS1, GORASP1, DSTYK, GP5, IPO8, SCUBE2, ZBTB21,
CMKLR1, STMP1, UBL4A, MED13, GABRG2, PLIN1, SCRT1, SOCS2, ABR, MUC16, DDX42, CORO7, MARCHF2, OGFOD3, CCL21, BTNL9, TBL1X, GRIA2, RAPGEF5, LY6E, XRRA1, UBN2, SCEL, CCNJ, TMCO1,
PTCD1, PNPLA5, DHODH, COLQ, LHFPL3, MTHFR, SBNO1, LGR4, AGPAT3, PDGFD, DLX1, ADGRG3, FGF9, TCP10L2, SCN2B, ITPRIPL2, IGSF11, SCN3B, ABHD3, SNX29, NKAIN1, CHST11, DNAJB12, SRGAP3, SVOP,
MOB3B, TMPRSS13, LYAR, CYP1B1, AMER3, PANK1, FHIP2B, CEBPG, PFKFB3, AGPAT4, LINC00598, UGGT1, ARL6IP5, BAGE2, FOXR2, PYCR3, LRRC55, ZSCAN25, KDM1B, SCRT2, STRADA, DGKI, CHI3L1, COL4A1, SSBP2,
RAPGEFL1, ZNF774, SNX21, SLX4, NUDCD3, MARCKS, IYD, MAT2A, SLC43A2, USP46, CEP41, PPFIBP2, TLCD3A, RIPK1, MAGI3, SEMA5B, TMEM74B, KCTD16, STK10, ORMDL3, C2CD2, ZNF585A, ICAM2, NAB2, SNTB2,
ALG10B, NPFF, BRPF3, FAM222B, SLC25A34, MAML2, GDF11, ROR2, ARL4A, DRAXIN, SLC11A2, DIMT1, SLC2A13, SLC39A8, SDC1, XPOT, SLC6A9, DZIP1, NRIP3, ARHGAP26, LARP1B, CTSV, ABHD2, CNTLN, NELL2,
GALE, TPCN2, HPS5, SRRM4, ATRN, NMT1, HPCAL1, USP28, KCTD2, GLIPR2, IFNA1, NDST2, NR4A3, ACTR8, FAM43A, ATG13, AGFG2, DSTN, TNFRSF21, NUDT2, ELFN2, ZNF641, GNPDA1, NUFIP2, BACH2,
RAPGEF3, MED15, XPNPEP3, FBXO28, KSR2, RTL10, SPIRE2, GABRE, CHTF8, TTBK1, CNNM4, PARP8, PTCD3, LPP, KLK4, GOLPH3, ZNF740, REXO1L1P, COL4A4, NAV2, FAM219B, ATAD3B, ALPG, ORC4, AHCY,
FKBP5, PNO1, SPRY3, STAT6, BAG5, USP43, VXN, ZC3H4, USP30, MUC20, ATP2A3, CRYGS, IGFBP4, CYB5R1, PIWIL3, GNAL, DENND1C, STX18, SYN2, AMBP, GMIP, ARHGAP29, PTPRF, ZCCHC4, CSF2RB,
EXOG, SERPINA5, CALU, LSP1, VAPB, RORB, DDHD2, TCF21, PTH2R, RAB11FIP3, GINS4, ASB7, DLC1, NEUROD2, TAFA5, RECQL5, PAG1, MOBP, JMJD6, COL17A1, OTULINL, ADCYAP1R1, FUS, ADAM33, TSPAN7,
FNBP1, ARL11, VPS53, AP1AR, PPARGC1B, BATF2, CYB561D1, MGAT5B, C1orf21, DIPK1B, DGCR2, UBA52, WDCP, ERBB3, ADARB2, FBXO27, SPMIP8, PNRC2, PGPEP1, COL13A1, CFAP44, PCDH19, DESI1, GRID1, ZC2HC1C,
SLC35B4, C1GALT1, RRP15, ADARB1, AP2B1, SYNPO2, TNFRSF9, LYST, POLR2G, NFE2L1, SNX33, MED16, ZMYND11, ZFYVE1, VAX1, SPOCK2, KHNYN, UTP14C, DOK4, ITCH, AGO2, CHMP3, ORAI1, GNAT1, LDLRAD3,
S1PR2, KRT19, EP400, PCDHB12, MFAP1, GMFB, MLLT6, KREMEN1, PRPF31, PPP6R1, SLC12A3, BTK, SMAD4, UTP15, GABRA4, PGBD5, DTX4, SLC41A2, GIMAP6, LRP2BP, SCN3A, PAK4, RD3, ARHGEF9, OPA3,
HAS3, ENPP7, PDGFRB, ALOXE3, ADAM12, MPP7, PUS3, EVI5, PURB, SLC22A8, FNDC5, MYBPH, GPR158, FGF14, GPC4, MIEN1, ZNF275, CREB3L4, ERMAP, AKAP12, TNRC18, UBALD2, PRX, IPO11, CFAP184,
STX7, STC2, ZFAND5, ZNF780A, TRIM13, SLC2A12, INPP5E, TMEM50A, TSPAN10, TMOD2, EDA, MTMR3, SLC71A2, GIGYF1, PAICS, GNAI3, JUP, KCTD14, FAM111A, SYT12, TCF3, C11orf21, CLIP2, SYT2, ITGA2,
CD59, KIF21B, PAPPA, SMURF1, NR2E1, ZBTB20, PDE4DIP, CDHR3, RNF175, SENP1, LYSET, PGR, MID1, NUTM2G, PMM2, PRR14L, ZNF510, TUBB1, INF2, SH2D1B, DCHS1, SLC6A4, LZIC, ANKIB1, CLDN19,
SLC4A4, PTGIS, KCNB1, PLS1, ST6GAL1, ABTB3, H2BC18, RDH16, SYNDIG1L, CALN1, ANO2, CCBE1, CAV1, OR2C3, MKRN1, ACVR1C, PPIL1, ELF5, NICN1, ELMO1, AMMECR1, TCAF1, SUV39H1, GPSM3, OSBPL8,
ZNF618, CHRNA3, KRIT1, TNNI1, GSS, ATXN7L3B, FBXO32, PRPF40A, PSMF1, RGP1, SMARCA5, ISY1-RAB43, SPATS2L, VEZF1, OPA1, KRT6B, WDR45B, PAPOLG, CCDC93, YES1, PTBP3, POC1B-GALNT4, ZIC1, CREBRF, CYYR1,
CYP20A1, UNC5C, LMTK2, GFI1, IDNK, AOPEP, GGA2, SUCO, ARHGEF6, ANAPC2, EMB, KCTD15, DRP2, H1-0, UCK2, KLC4, MRPL10, RUFY3, IL17RA, PHF14, PPM1A, FAM53C, CA7, TAL1, SH3PXD2B,
YIF1B, PARVA, RPP25L

Gene set: hsa-miR-4535
